Organism: Bos taurus
Source: Gene Ontology annotations
Aspect: molecular function
Evidence codes: IEA electronic annotation

Genes annotated directly (2):
- ABCA1 (ATP binding cassette subfamily A member 1): enables, IEA
- SCARB1 (scavenger receptor class B member 1): enables, IEA

GO term: apolipoprotein A-I binding
Binding to apolipoprotein A-I.
Identifier: GO:0034186
Parent terms: is a apolipoprotein binding
